lycorine
Homo sapiens, DSigDB

Evidence: PubChem bioassay activity

Targets (1):
- STK33 (serine/threonine kinase 33)
